pineal complex
Danio rerio, FishEnrichr library Phenotype GeneRIF Predicted zscore

Set type: genes predicted for the term from their co-expression with genes already linked to it

Genes (45):
abrab, appa, chrna6, crb1, elovl4b, esama, gatd3l, gjd2b, gnb5b, guca1ab.1, hs3st3l, inaa, kctd12.1, kitb, ldb2a, lhx4, lrp2a, lrp5, msi2b, ndr2, ndrg1b, nr2e3, olfm1b, opn1lw1, opn1lw2,
opn4.1, pax6b, pcdh15a, prnpa, rbp3, rho, scube1, sim1a, six3b, six7, smad7, spred2b, tet3, tll1, tph2, unc119a1, vamp2, zbtb33, zdhhc16a, zic2a
